Set: PMC9308330-40246 2022 399 MOESM3 ESM.xlsx-GO 3h-DOWN GENES
Species: Homo sapiens
Database: Enrichr library Rummagene signatures
Study: PMC9308330
Set type: gene sets mined from supplementary tables of open-access papers
Resource: https://rummagene.com/

Labelled down (227):
SLC38A2 ENTREP1 PLAT CUL9 TRDN SERPING1 DTNBP1 SLC1A7 FZD4 NIPAL3 TACC1 ST6GALNAC6 NFIB FAM13C IP6K2 DLL4 ZNF628 NOSIP CIRBP PDIK1L CTDSP2 HSPA2 FOXN2 GPD1 LCOR
HMGXB4 CDC42EP2 MYZAP PDP1 TAMALIN USF3 TSPAN15 RFX5 SNX15 CDK11A H6PD COXFA4L2 ARHGAP28 GCOM1 ADH1B N4BP3 HES1 GPIHBP1 GAB1 DYRK2 PRR33 MX2 CRACR2B DAAM1 USP46
KLHL33 POLR2M GADD45G LGALSL MX1 TESK2 PAIP2B HIF3A ZEB1 HLA-DMB NFKBIA IER5 PRKCH EIF5 RNASE1 ACTN2 BHLHE41 APCDD1 SPAG7 YPEL2 ARID4A ZC3H6 TAB1 CCDC85A RCSD1
ATP1B2 DUSP1 FMO2 USHBP1 KLHL31 MYO10 RBM3 SBK1 ACE KLF10 SNX21 ATOSA CARD10 TCF15 RBP7 NR1D2 CIART ARHGAP18 PRKCQ MMP28 TBX15 FAM217B LHFPL6 ZHX3 LDB2
GSTM3 PRKAR2B MRTFB HSPB3 EXOSC10 ERCC6 XPO4 CKB VEZF1 HDAC9 MAGI1 ANGPT1 TMEM106C SH2D3C HSPA12B CD38 PER1 TXNIP DBP ART1 SOX7 APBB2 PLAGL2 PLCL2 ARRDC2
C1QTNF9B TMEM88 LBX1 TUBG2 ASTN2 LMOD2 ST6GAL1 CLDN5 U2AF1L4 SIPA1L2 LIPT2 ERBB2 STAC3 BCL7A POLE3 ADH1A A2M DGLUCY HID1 MINK1 RPS6KL1 IGF2 C1QTNF9 REEP2 NSFL1C
FBXW7 PRR12 THRB AFAP1L1 ADIPOR1 CLCN1 STON2 STIMATE DUSP10 TBX2 SLC18B1 PIK3IP1 INPP5D PIK3C2B PHACTR2 INKA1 CDCA7L IL34 TNRC6C CD34 MTMR3 NR1D1 NEDD9 CCDC69 PREX2
CA4 TCF4 TUBGCP6 DIXDC1 ZFP64 DEPP1 LMOD1 FKBP9 PON2 KY FSCN1 RBL1 CSF3 ABLIM3 BCL6 SEMA6D TFCP2 DDIT4 FAM107A TEF CDK11B ICA1 PITX2 TPCN1 MXD4
NRAP PDZRN3 JCAD SERPINA5 ADRA2B PRPH2 MGLL RPS8 PER2 ADH1C MAMSTR CDC42EP4 GJA4 MPI MEF2C TSHZ1 PPP2R3A TET1 NR3C2 CADM1 JARID2 PER3 KDM4A STN1 TLE1
NEURL1B TMEM131L
